Organism: Homo sapiens
Source: Enrichr library Rummagene signatures
Set type: gene sets mined from supplementary tables of open-access papers
Resource: https://rummagene.com/

Labelled down (256):
CFB, IL27RA, LMO4, ITGB6, RTN4R, E2F3, PDP1, GALNT7, PPM1J, NME2P1, CXCL3, TGIF2, LNX2, NME1-NME2, SAMHD1, OSBPL3, EIF2AK3, SMARCD1, TSKU, NME2, LARGE1, FRMD8P1, SULT1A4, PLA2G10, FBP1,
EXOSC5, NEDD4, TARBP2, SLC22A23, SPTBN5, TMEM97, ZNF704, POLD4, RIMS3, TNFRSF10D, MACC1, LYN, SLC25A37, NDOR1, GSTA2, SLC41A1, PLEKHN1, MICB, H6PD, RRAD, MAPK6, JUN, REEP6, PACS1, FZD5,
MLEC, WWC1, OGFRL1, DDX11L8, MYBBP1A, SEMA4G, TRPM4, TLR3, SGSH, PIEZO1, GPR160, PSMB10, OASL, RAB27B, PTPRH, DOK7, ZNF598, RAB11FIP4, KCNQ1, IL15RA, MYO1C, ZFHX3, ERBB3, KLF4, HPD,
PAQR7, TMPRSS2, DDX12P, NPAS2, RNF144B, SLC35E1, GJB1, TTC7A, SP100, MMP14, FMO5, GSTA3, HTR3A, TNFRSF10B, POLR2H, SMO, CCN1, UBD, SGK1, TCIRG1, SLC22A25, NRG4, TPBG, DUSP22, H1-0,
ZBTB16, ITPRID2, TC2N, PRKCSH, EPHB4, MKNK1, TST, CCNO, EDN1, SLC9A1, MTR, NOL6, CYBA, DLG3, SULT1A2, ITGA6, DIAPH1, SHANK2, HOMER3, LRG1, MPST, SERPINA3, SLC16A7, SLC26A9, TM4SF1,
IQGAP2, PHETA1, HMGA1, SAV1, OVOL1, NFKB2, NGEF, YAP1, ZNF710, SMAGP, CEBPA, DNMBP, NET1, UBE2U, NR5A2, GDF15, RASGRP3, KLF6, POLD1, RPS6KB2, HCFC1, GFUS, TPD52L1, E2F1, CXCL2,
RBPJ, UBA7, PLA2G1B, NINJ1, TCF3, FRMD8, IL1R2, TK1, SIPA1, PPRC1, SEL1L3, CLCF1, LTF, SLC22A10, MICA, ITPKA, PPARD, MUC1, KIF1C, TBC1D16, HAMP, FAM107B, SLC22A9, OTC, RHOU,
GPC1, MERTK, CXCL1, OCLN, PIWIL4, EGFR, ONECUT1, MARVELD3, RIPK3, DUSP16, CTSE, DDX11, LAMP3, GPRC5C, FDXR, CBLC, TRAF4, POLE4, PRR15, RETSAT, GPRC5A, LRRN1, TRIM31, TJP1, VTN,
SERPINB1, OSMR, NEDD4L, SNX33, SMAD6, PSTPIP2, HDAC11, MET, ENC1, ESRP2, SP110, ZNF444, PROX1, PBLD, ENTPD8, SMPDL3B, F2RL1, EZH2, DNASE1, SLC19A1, CILK1, TPST2, SLC25A15, RHOD, IL17RE,
TNFRSF10C, SH2D4A, RAF1, MPV17L, FOXC1, ZFP36L1, ZYX, MSRA, FGFRL1, PLBD1, ODAM, SMARCD2, WDR77, OTUD7B, LRRK1, RBM38, SPATA13, GSTA1, SRPK1, SMAD1, GSTA5, SPRY1, SULT1A3, EIF4G1, SULT1A1,
PLEK2, MGLL, TRAF7, CYP3A5, RELB, TNFRSF10A

Gene list: PMC6547541-13059 2019 1713 MOESM2 ESM.xlsx-Eig DN-Unnamed 24
Study: PMC6547541
